Levetiracetam
Homo sapiens, DSigDB

Evidence: PubChem bioassay activity

Targets (1):
- EIF4G1 (eukaryotic translation initiation factor 4 gamma 1)
